Organism: Homo sapiens
Source: miEAA, GO Annotations indirect mature

microRNAs (37):
hsa-miR-1293, hsa-miR-130b-5p, hsa-miR-1321, hsa-miR-149-3p, hsa-miR-151a-5p, hsa-miR-151b, hsa-miR-16-5p, hsa-miR-1914-3p, hsa-miR-2278, hsa-miR-2467-3p, hsa-miR-30a-5p, hsa-miR-3141, hsa-miR-335-5p, hsa-miR-361-5p, hsa-miR-4326, hsa-miR-4468, hsa-miR-4483, hsa-miR-4510, hsa-miR-4651, hsa-miR-4712-3p, hsa-miR-4728-5p, hsa-miR-4739, hsa-miR-4756-5p, hsa-miR-4779, hsa-miR-5194,
hsa-miR-552-5p, hsa-miR-608, hsa-miR-6127, hsa-miR-6129, hsa-miR-6130, hsa-miR-6133, hsa-miR-6738-5p, hsa-miR-6782-5p, hsa-miR-6785-5p, hsa-miR-6873-5p, hsa-miR-6883-5p, hsa-miR-891a-3p

microRNA set: oxoglutarate dehydrogenase (succinyl-transferring) activity (GO:0004591)
